# congenital muscular dystrophy-dystroglycanopathy type A5

Organism: Xenopus laevis
Source: Alliance of Genome Resources disease annotations
Evidence codes: IEA electronic annotation

A congenital muscular dystrophy-dystroglycanopathy type A that has material basis in homozygous or compound heterozygous mutation in FKRP on 19q13.32.

Associated genes (1):
- fkrp.L (fukutin related protein L homeolog): implicated via orthology, IEA based on FKRP (Hsa)

Identifier: DOID:0111241
Synonyms: congenital muscular dystrophy-dystroglycanopathy with brain and eye anomalies type A5; MDDGA5; muscular dystrophy-dystroglycanopathy (congenital with brain and eye anomalies), type A, 5; Walker-Warburg syndrome or muscle-eye-brain disease, FKRP-related
Parent terms: is a congenital muscular dystrophy-dystroglycanopathy type A
